Organism: Mus musculus
Source: miEAA, miRTarBase mature

microRNAs (2):
- mmu-miR-1971
- mmu-miR-1981-5p

microRNA set: Asb3
